SNX19 (Homo sapiens): relations recorded in curated interaction databases

SNX19 interacts with APH1A (BioGRID) [PMID 33961781]; ATP2A1 (BioGRID) [PMID 34079125]; ATP6V0D1 (IntAct/BioGRID) [PMID 28514442, 33961781]; BCAP31 (BioGRID) [PMID 34079125]; CKAP4 (BioGRID) [PMID 34079125]; CUL7 (BioGRID) [PMID 31343991]; DDX39A (BioGRID) [PMID 32393512]; DERL1 (BioGRID) [PMID 34079125]; DNAJC1 (BioGRID) [PMID 33957083]; DNAJC25 (BioGRID) [PMID 33957083]; ELAVL1 (BioGRID) [PMID 19322201]; EMD (BioGRID) [PMID 34079125]; ERGIC1 (BioGRID) [PMID 34079125]; GJD3 (BioGRID) [PMID 34079125]; HLA-F (BioGRID) [PMID 33961781]; HSD17B11 (BioGRID) [PMID 34079125]; HSD3B7 (BioGRID) [PMID 34079125]; LNPK (BioGRID) [PMID 34079125]; LRRC59 (BioGRID) [PMID 34079125]; MIB1 (BioGRID) [PMID 31462741]; MYC (IntAct) [PMID 21150319]; NOTCH3 (BioGRID) [PMID 25356737]; OTULINL (BioGRID) [PMID 31056421]; PTPN1 (BioGRID) [PMID 32877691]; PTPRN (IntAct/BioGRID/HPRD) [PMID 16273344, 27880917].
SNX19 interacts with PTPRN2 (IntAct/BioGRID) [PMID 27880917]; RAB5C (BioGRID) [PMID 34079125]; RAB7A (BioGRID) [PMID 34432599]; REEP5 (BioGRID) [PMID 34079125]; RPN1 (BioGRID) [PMID 34079125]; RPN2 (BioGRID) [PMID 34079125]; RTN3 (BioGRID) [PMID 33961781]; SEC61B (BioGRID) [PMID 34079125]; SEC62 (BioGRID) [PMID 34079125]; SLC15A3 (IntAct/BioGRID) [PMID 30833792]; SLC38A1 (IntAct) [PMID 25561175]; SLC6A5 (BioGRID) [PMID 33961781]; SSR1 (BioGRID) [PMID 34079125]; ST7 (BioGRID) [PMID 29395067]; STIM1 (BioGRID) [PMID 34079125]; STX4 (BioGRID) [PMID 34079125]; SYNE3 (BioGRID) [PMID 34079125]; TCTN2 (IntAct/BioGRID) [PMID 26638075]; TMPO (BioGRID) [PMID 34079125]; TMT1A (BioGRID) [PMID 34079125]; TRIM25 (BioGRID) [PMID 29117863]; TRIM67 (BioGRID) [PMID 36215168]; TSPAN15 (BioGRID) [PMID 33961781]; TSPAN5 (BioGRID) [PMID 33961781]; TSPAN8 (BioGRID) [PMID 33961781].
SNX19 interacts with UNC93B1 (IntAct/BioGRID) [PMID 30833792]; VAPB (BioGRID) [PMID 33961781]; VIRMA (BioGRID) [PMID 29507755].